# mitochondrial complex III deficiency nuclear type 5

Organism: Homo sapiens
Source: GenCC gene-disease validity submissions

Genes (1):
- UQCRC2 (ubiquinol-cytochrome c reductase core protein 2): moderate (autosomal recessive, Ambry Genetics); strong (autosomal recessive, Labcorp Genetics (formerly Invitae)) PMID:23281071 PMID:28275242; strong (autosomal recessive, PanelApp Australia) PMID:23281071 PMID:28275242

Identifier: MONDO:0014066
